# bmo-miR-33

Organism: Bombyx mori
Source: miRecords validated targets

Validated targets (1):
- Fib-l (silk fibroin light chain): PMID 18977439
